Regulator: RNF4 (ring finger protein 4)
Species: Homo sapiens
Database: RegNetwork

Targets (8):
- PATZ1 (POZ/BTB and AT hook containing zinc finger 1)
- GSC2 (goosecoid homeobox 2)
- TRPS1 (transcriptional repressor GATA binding 1)
- TBP (TATA-box binding protein)
- AR (androgen receptor)
- ESR1 (estrogen receptor 1)
- HMGA1 (high mobility group AT-hook 1)
- TCF20 (transcription factor 20)
